GO term: positive regulation of interleukin-17-mediated signaling pathway
Species: Mus musculus
Database: Gene Ontology annotations
Description: Any process that activates or increases the frequency, rate or extent of interleukin-17-mediated signaling pathway.
Identifier: GO:1903883
Synonyms: positive regulation of IL-17-mediated signaling pathway; positive regulation of IL-17-mediated signalling pathway; positive regulation of interleukin-17-mediated signalling pathway; up regulation of IL-17-mediated signaling pathway; up regulation of IL-17-mediated signalling pathway; up regulation of interleukin-17-mediated signaling pathway
Parent terms: is a positive regulation of cytokine-mediated signaling pathway; is a regulation of interleukin-17-mediated signaling pathway
Regulates: positively regulates interleukin-17-mediated signaling pathway
Aspect: biological process
Evidence codes: IMP mutant phenotype

Genes annotated directly (1):
- Trim32 (tripartite motif-containing 32): acts upstream of or within, IMP (occurs in keratinocyte) PMID:20054338
